sodium tetradecyl sulfate
Homo sapiens, DSigDB

Evidence: text mining of abstracts

Genes named with it (1):
- SULT2A1 (sulfotransferase family 2A member 1): PMID 20415884, 22681424, 23489856, 22510362, 21388501, 21388506
